microRNA set: DDX39A
Species: Homo sapiens
Database: miEAA, NPInter precursor

microRNAs (3):
hsa-mir-421 hsa-mir-6838 hsa-mir-99b
